Organism: Homo sapiens
Source: Gene Ontology annotations
Aspect: biological process
Evidence codes: IEA electronic annotation; ISS sequence or structural similarity

Genes annotated directly (1):
- ABHD17A (abhydrolase domain containing 17A, depalmitoylase): involved in, ISS (part of negative regulation of skeletal muscle tissue regeneration); IEA

Further genes annotated to more specific terms (2):
- ANKRD27 (ankyrin repeat domain 27)
- PRRT2 (proline rich transmembrane protein 2)

GO term: negative regulation of vesicle fusion
Any process that stops, prevents, or reduces the frequency, rate or extent of vesicle fusion.
Identifier: GO:0031339
Synonyms: down regulation of vesicle fusion; down-regulation of vesicle fusion; downregulation of vesicle fusion
Parent terms: is a negative regulation of organelle organization; is a regulation of vesicle fusion; is a negative regulation of transport
Regulates: negatively regulates vesicle fusion
Child terms with annotated genes: negative regulation of SNARE complex assembly (2)
